Gene list: regulation of protein acetylation
Species: Homo sapiens
Database: Harmonizome dataset GO Biological Process Annotations 2025
Description: Any process that modulates the frequency, rate or extent of protein acetylation. (Gene Ontology, GO_1901983)
Link: http://amigo.geneontology.org/amigo/term/GO:1901983
Set type: biological process
Association: gene-biological process associations from curated gene annotations
Measurement: association by literature curation

Genes (9):
BMAL1, CEP295, FAM161A, KAT5, MAGEA2, PARK7, SIRT1, TAOK1, XBP1
